QRSL1
Homo sapiens, miEAA, miRTarBase mature

microRNAs (33):
hsa-let-7b-5p, hsa-miR-10a-3p, hsa-miR-1304-3p, hsa-miR-1306-5p, hsa-miR-1307-3p, hsa-miR-130b-5p, hsa-miR-200b-3p, hsa-miR-211-3p, hsa-miR-3127-5p, hsa-miR-4270, hsa-miR-4284, hsa-miR-4441, hsa-miR-4638-5p, hsa-miR-4685-5p, hsa-miR-4698, hsa-miR-4753-3p, hsa-miR-4772-3p, hsa-miR-6731-5p, hsa-miR-6741-3p, hsa-miR-6754-5p, hsa-miR-6760-5p, hsa-miR-6817-3p, hsa-miR-6823-5p, hsa-miR-6837-5p, hsa-miR-6873-3p,
hsa-miR-6890-3p, hsa-miR-7110-3p, hsa-miR-7113-5p, hsa-miR-759, hsa-miR-769-5p, hsa-miR-8063, hsa-miR-8085, hsa-miR-892c-5p
